mitotic cleavage furrow formation
Xenopus laevis, Gene Ontology annotations

Any cleavage furrow formation that is involved in mitotic cell cycle.

Identifier: GO:1903673
Parent terms: is a cleavage furrow formation; is a mitotic cytokinetic process
Aspect: biological process
Evidence codes: ISS sequence or structural similarity

Genes annotated directly (1):
- plk1.S (polo like kinase 1 S homeolog): acts upstream of or within, ISS
